Organism: Mus musculus
Source: miEAA, miRWalk GO mature

microRNAs (7):
mmu-miR-190a-5p, mmu-miR-29b-1-5p, mmu-miR-382-3p, mmu-miR-669b-5p, mmu-miR-676-3p, mmu-miR-758-3p, mmu-miR-7b-5p

microRNA set: GO0006525 arginine metabolic process
